# response to lipid hydroperoxide (GO:0006982)

Organism: Homo sapiens
Source: miEAA, GO Annotations indirect mature

microRNAs (1):
hsa-miR-92a-3p
